Organism: Homo sapiens
Source: ChEA3 tissue library, colon
Content: genes co-expressed with the factor in samples of this tissue

Co-expressed genes (300):
TXNL4B, CFAP53, CFAP45, RP11-174O3.1, BFSP1, CATSPERD, SIRT4, ZNF143, TNFRSF10D, ALLC, KRTDAP, TMEM81, ZBTB11, MSH4, RFPL3S, CCDC62, PRX, ASB10, FNDC7, YWHAQP7, GARIN5B, RP11-723O4.3, HIPK4, SLC25A20P1, RP11-959F10.6,
GHC-602D8.2, SPATA22, DLX2, SPATA31H1, LATS2, RP11-849F2.7, TTC41P, TMEM38A, KRT18P17, RP11-2C24.5, GTF2B, DNAI2, ADAM5, IL31, KLHL15, RP11-113K21.3, HSF2, CTB-164L20.1, SPACDR, TNXA, IL17B, CD55, IFITM10, KATNA1, THAP1,
HSPA4, EVPLL, WDR47, DNAJA1, SLC6A13, SNHG28, CCDC121, SPMAP1, VHLL, C20orf173, RNF148, RPSAP52, TWF1P1, SLC7A5P1, DCDC2C, DBR1, TEKT3, RANBP6, SLC6A3, GPR156, AC090286.2, CCNB1IP1P1, AC107982.4, CTNNA1P1, TMED7-TICAM2,
SPINK8, CTSLP1, SLC22A10, CFAP161, RHOT1P3, IFNA2, EEF1DP8, UBTFL6, PCDHAC1, DIPK2A, SLC22A16, RP11-102M11.1, AC016831.6, CFAP20, RYR1, IL17F, ANKRD26P1, LCA5, ZNF92, IFNWP2, RP3-477O4.5, CTB-60E11.11, FABP12, CTNNAL1, GPR75,
GUCY2D, KYAT1, BICD1P1, AC024937.2, ALOXE3, ATP6V1E1P1, RP11-29H23.5, KRT8P12, ATP6V1C1, RP11-792A8.1, FAM47B, TEX29, ZNF410, POLG2, ULBP3, VN1R11P, OR4D2, RP11-1167A19.6, FUT5, RP11-644F5.15, RP11-342M1.6, OR2C1, KCNJ4, HSPD1P10, CPLX4,
SPAG6, GAGE10, ZNF622, IFNA12P, RP11-287D1.3, ZNF77, RPS27P29, FBXO33, MGME1, AP000438.4, HNRNPCP1, NUP210L, SLC38A2, PSD2, ZKSCAN8P2, RP11-178C3.1, TFB2M, RP11-361M10.3, MEX3C, GNAT1, ENDOU, NMB, RP4-791K14.2, CHRNA10, WDR49,
TRMT61B, SNX16, DCT, RP11-1259L22.2, TUBA3GP, UCP3, RP11-1E1.2, DRC11L, TFAMP1, CFAP43, TRNAU1AP, DNAJC8, HOXC6, RNF32, ZSCAN21, PCDHA8, PLD6, PCDHA13, NOCT, CTD-3105H18.4, CNTF, ZSCAN12P1, LRRC23, GOLGA6A, AL590763.5,
PAPOLB, RP11-256K7.1, NUTM2E, TAF13, PCDHA1, RAET1L, C1DP2, OVGP1, ZNF597, CRYBA1, PSMB7, DRP2, RBBP5, RLF, RSL1D1, RP11-119H12.4, CTD-3138B18.4, RSPH10B2, INHBC, AC109829.1, RHEBL1, EIF5A2P1, RNF133, SKA2, BTG3,
ADPRHL1, DUSP14, CTD-2008P7.6, ZNF878, RPSAP61, SMG1P2, TAF4B, NUTM2F, GSC2, RPL7P50, ARL13B, GADD45A, PYGM, RSPH6A, CFAP58, CST9L, CDK5R1, DNAH17, SLC10A5P1, SKP1P1, AC093616.4, DCDC2B, C1DP4, RP11-125O5.2, RBBP6,
GS1-124K5.2, SLC22A14, ABCB7, CTSLP6, LGALS13, CYP2U1, AC017104.4, CITED1, CCDC138, RP1-130H16.18, RP11-434D2.11, GRIK5, ZNF833P, RP11-147I3.1, PIP5K1A, TBC1D15, RP11-20I23.1, TAS1R1, ZNF485, RP11-727F15.14, TIGD3, BCRP3, RPL23AP7, NLRP9, COPS2,
THAP9, DAGLB, SREK1IP1, MRPL22, THOC6, ZNF501, SENP3-EIF4A1, CPNE9, TPRX2, SCN4A, SMARCA5, TPTE2, SPTY2D1, SUPV3L1, CCNT1, ZBTB46, GPR19, TUBB2BP1, CCDC154, RP11-29H23.6, PEX12, SEZ6, GPR3, RP11-1035H13.3, EAF1,
IDI2, GEM, PPP1R3F, RLN3, MAP1LC3B2, SLC10A6, AC098592.6, FUNDC1, TRIAP1, ACTG1P10, CDKL4, RP1-127B20.4, SYN1, RP11-876N24.1, TEKT1, LMLN, PSMD12, ZNF263, LGALS16, CTD-2525I3.8, SCGB1D1, CBARP, CAVIN1, GARIN1A, DNAH10OS

Transcription factor: ZNF34 (zinc finger protein 34)
